# protein kinase 5 complex

Organism: Macaca mulatta
Source: Gene Ontology annotations
Aspect: cellular component
Evidence codes: IEA electronic annotation

A protein complex that has protein serine/threonine kinase activity; in mammals composed of catalytic subunit CDK5 and regulatory subunits CDK5R1 or CDK5R2. Contrary to its gene symbol, CDK5 is not cyclin-dependent.

Genes annotated directly (3):
- CDK5 (cyclin dependent kinase 5): part of, IEA
- CDK5R1 (cyclin dependent kinase 5 regulatory subunit 1): part of, IEA
- CDK5R2 (cyclin dependent kinase 5 regulatory subunit 2): part of, IEA

Identifier: GO:0016533
Parent terms: is a serine/threonine protein kinase complex
